# combined oxidative phosphorylation deficiency 20

Organism: Rattus norvegicus
Source: Alliance of Genome Resources disease annotations
Evidence codes: IEA electronic annotation

A combined oxidative phosphorylation deficiency that has material basis in homozygous or compound heterozygous mutation in the VARS2 gene on chromosome 6p21.33.

Associated genes (2):
- Vars2 (valyl-tRNA synthetase 2, mitochondrial): implicated via orthology, IEA based on VARS2 (Hsa), VAS1 (Sce)
- Vars1 (valyl-tRNA synthetase 1): implicated via orthology, IEA based on VAS1 (Sce)

Identifier: DOID:0111478
Synonyms: COMBINED OXIDATIVE PHOSPHORYLATION DEFECT TYPE 20; COXPD20; VARS2-RELATED CONDITION; VARS2-RELATED DISORDERS
Parent terms: is a autosomal recessive disease; is a combined oxidative phosphorylation deficiency
